Organism: Homo sapiens
Source: miEAA, NPInter mature

microRNAs (9):
hsa-miR-186-3p hsa-miR-193b-3p hsa-miR-28-3p hsa-miR-3139 hsa-miR-375-3p hsa-miR-409-5p hsa-miR-493-5p hsa-miR-665 hsa-miR-708-3p

microRNA set: RP11-1103G16.1
